# Snijders Blok-Campeau syndrome

Organism: Mus musculus
Source: Alliance of Genome Resources disease annotations
Evidence codes: IEA electronic annotation

An autosomal dominant intellectual developmental disorder characterized by global developmental delay with delayed speech acquisition, impaired intellectual development of variable severity, and hypotonia that has material basis in heterozygous mutation in the CHD3 gene on chromosome 17p13.

Associated genes (1):
- Chd3 (chromodomain helicase DNA binding protein 3): implicated via orthology, IEA based on CHD3 (Hsa)

Identifier: DOID:0070668
Synonyms: CHD3-RELATED CONDITION; CHD3-RELATED DISORDER; IDDMSF; INTELLECTUAL DEVELOPMENTAL DISORDER WITH MACROCEPHALY, SPEECH DELAY, AND DYSMORPHIC FACIES; SNIBCPS
Parent terms: is a autosomal dominant intellectual developmental disorder; is a Facies; is a Macrocephaly; is a Language Development Disorders
